normal RNA level during cellular response to pheromone
Schizosaccharomyces pombe, PomBase single-locus phenotype annotations

A cell phenotype in which the amount of RNA measured in a cell during a cellular response to a pheromone is normal (i.e. indistinguishable from wild type). Total RNA or a specific RNA may be affected.

Identifier: FYPO:0006574
Synonyms: normal transcript level during cellular response to pheromone
Parent terms: is a normal RNA level

Genes whose perturbation gives this phenotype (1):
- rum1 (CDK inhibitor Rum1): rum1delta (deletion, transcript expression level) PMID:9614176
